GRM1/5 (Postsynaptic) -> Ion Channels
Homo sapiens, Enrichr library Elsevier Pathway Collection

Set type: genes taking part in a curated pathway
Resource: http://www.transgene.ru/disease-pathways/

Genes (16):
- CACNA1A (calcium voltage-gated channel subunit alpha1 A)
- CACNA1B (calcium voltage-gated channel subunit alpha1 B)
- CACNA1E (calcium voltage-gated channel subunit alpha1 E)
- GNAQ (G protein subunit alpha q)
- GRM1 (glutamate metabotropic receptor 1)
- GRM5 (glutamate metabotropic receptor 5)
- ITPR1 (inositol 1,4,5-trisphosphate receptor type 1)
- KCNJ3 (potassium inwardly rectifying channel subfamily J member 3)
- KCNJ5 (potassium inwardly rectifying channel subfamily J member 5)
- KCNJ6 (potassium inwardly rectifying channel subfamily J member 6)
- KCNJ9 (potassium inwardly rectifying channel subfamily J member 9)
- PLA2G1B (phospholipase A2 group IB)
- PRKCE (protein kinase C epsilon)
- SCN10A (sodium voltage-gated channel alpha subunit 10)
- TRPV1 (transient receptor potential cation channel subfamily V member 1)
- TRPV2 (transient receptor potential cation channel subfamily V member 2)
